Organism: Caenorhabditis elegans
Source: Gene Ontology annotations
Aspect: molecular function
Evidence codes: IEA electronic annotation

Genes annotated directly (1):
- ears-2 (Nondiscriminating glutamyl-tRNA synthetase EARS2, mitochondrial): enables, IEA

GO term: glutamate-tRNA(Gln) ligase activity
Catalysis of the reaction: tRNA(Glx) + L-glutamate + ATP = glutamyl-tRNA(Glx) + diphosphate + AMP.
Identifier: GO:0050561
Synonyms: glutamate-tRNAGln ligase activity
Parent terms: is a aminoacyl-tRNA ligase activity
